Bacillus sp. CICIM 263: curated Gene Ontology annotations
Source: UniProt-GOA
Evidence codes: IDA direct assay

pullulanase activity (molecular function, GO:0051060)
- L0C9D3 (pullulanase): enables, IDA PMID:23072450
